GO term: xenobiotic detoxification by transmembrane export across the plasma membrane
Species: Escherichia coli K-12
Database: Gene Ontology annotations
Description: A process that reduces or removes the toxicity of a xenobiotic by exporting it outside the cell.
Identifier: GO:1990961
Parent terms: is a xenobiotic export from cell; is a export across plasma membrane; part of detoxification
Aspect: biological process
Evidence codes: IBA biological aspect of ancestor; IDA direct assay; IEA electronic annotation; IGI genetic interaction; IMP mutant phenotype

Genes annotated directly (24):
- emrB (multidrug efflux pump membrane subunit EmrB): involved in, IMP PMID:1409590; IEA
- gdx (guanidinium exporter): involved in, IMP PMID:11948170; IBA; IEA
- ybhS (ABC exporter membrane subunit YbhS): acts upstream of or within, IGI with ybhF PMID:27112147
- ybhR (ABC exporter membrane subunit YbhR): acts upstream of or within, IGI with ybhF PMID:27112147
- macA (ABC-type tripartite efflux pump membrane fusion protein): involved in, IDA PMID:11544226; IEA
- macB (ABC-type tripartite efflux pump ATP binding/membrane subunit): involved in, IDA PMID:11544226
- ybhF (ABC exporter ATP binding subunit YbhF): acts upstream of or within, IMP PMID:27112147
- bcr (multidrug efflux pump Bcr): involved in, IMP PMID:11566977; IMP PMID:8486276; IEA; IBA
- mdtJ (multidrug/spermidine efflux pump membrane subunit MdtJ): acts upstream of or within, IMP PMID:11566977 | involved in, IBA; IEA
- mdtL (efflux pump MdtL): involved in, IBA
- mdtK (multidrug efflux pump MdtK): involved in, IMP PMID:11566977; IMP PMID:18591276; IMP PMID:9661020
- mdtN (putative multidrug efflux pump membrane fusion protein): involved in, IEA
- mdfA (multidrug efflux pump MdfA/Na(+):H(+) antiporter/K(+):H(+) antiporter): involved in, IDA PMID:12578981; IMP PMID:8655497; IMP PMID:9079913; IBA
- emrD (multidrug efflux pump EmrD): involved in, IMP PMID:8240355; IBA
- emrE (multidrug/betaine/choline efflux transporter EmrE): involved in, IDA PMID:24448799; IDA PMID:7896833; IBA; IEA
- emrK (tripartite efflux pump membrane fusion protein EmrK): acts upstream of or within, IDA PMID:12501312 | involved in, IEA; IBA
- mdtI (multidrug/spermidine efflux pump membrane subunit MdtI): acts upstream of or within, IMP PMID:11566977 | involved in, IBA; IEA
- punC (purine nucleoside transporter PunC): involved in, IEA; IBA
- mdtG (efflux pump MdtG): involved in, IMP PMID:11566977
- tolC (outer membrane channel TolC): involved in, IDA PMID:11544226
- acrZ (multidrug efflux pump accessory protein AcrZ): involved in, IMP PMID:23010927; IEA
- emrY (tripartite efflux pump membrane subunit EmrY): acts upstream of or within, IDA PMID:12501312 | involved in, IEA
- mdtM (multidrug efflux pump/bile salt:H(+) antiporter/Na(+):H(+) antiporter/K(+):H(+) antiporter): involved in, IMP PMID:22426385; IBA
- emrA (multidrug efflux pump membrane fusion protein EmrA): acts upstream of or within, IMP PMID:1409590 | involved in, IEA; IBA

Complexes and other annotated entities (2):
- EmrE multidrug transporter complex: involved in, IDA PMID:24448799
- MacAB-TolC ABC transporter complex: involved in, IDA PMID:11544226
